Congenital Camptodactyly
Homo sapiens, DisGeNET, all sources

UMLS: C0685409
Class: Congenital Abnormality

Score 0.1 to 0.3 (112):
EZH2, MYH3, TPM2, ECEL1, ITCH, ABL1, ALX3, ATP6V1A, CDC42, CDH3, CHN1, CNTN1, COL3A1, COL11A1, SLC26A2, DUSP6, MEGF8, ERCC6, FGF8, FGFR1, FGFR2, GNRH1, GNRHR, H1-4, HOXD13,
ANOS1, KISS1, SMAD4, MYBPC1, MYO9A, ROR2, NUP88, ORC1, ORC4, PLOD2, POR, PEX2, PEX5, RPL10, SKI, SMS, TAC3, TACR3, MAP3K7, TBX2, TBX15, TGFBR1, TGFBR2, TNNT3, PCGF2,
BRPF1, NAA10, CDK13, TP63, DCHS1, EED, DPM1, FGF17, CRLF1, COG1, HS6ST1, PIGL, MAFB, MED12, HUWE1, PQBP1, PRDM5, SPART, SATB2, TGDS, NSMF, SETBP1, WIPI2, TCTN3, PHGDH,
CCDC22, FLVCR1, DSE, RAB23, MAGEL2, DYM, BCOR, SLC29A3, CHD7, OSGEP, WDR11, ZC4H2, KLHL7, KIF15, SNX14, PROK2, PIEZO2, NXN, ALG8, FAT4, SPRY4, BLTP1, COL25A1, ZNF469, KISS1R,
ATAD1, WDR73, NEK9, GORAB, PROKR2, AMER1, CCBE1, LGI4, ASXL1, STAC3, NALCN, BHLHA9

Score below 0.1, mostly text-mined (11):
PRG4 FGFR3 GLI3 IGF1 KRT9 PAX2 TNNI2 KDM5B NOD2 STRA6 TLN2
